Synthesis of PIPs at the early endosome membrane
Homo sapiens, miEAA, miRPathDB Reactome mature

microRNAs (2):
hsa-miR-124-5p, hsa-miR-26a-5p
